Organism: Homo sapiens
Source: GenCC gene-disease validity submissions

Genes (1):
- COL11A1 (collagen type XI alpha 1 chain): supportive (autosomal dominant, Orphanet) PMID:25091507

Disease: autosomal dominant myopia-midfacial retrusion-sensorineural hearing loss-rhizomelic dysplasia syndrome
Identifier: MONDO:0018601
